Organism: Caenorhabditis elegans
Source: Gene Ontology annotations
Aspect: molecular function
Evidence codes: IBA biological aspect of ancestor; IDA direct assay; IEA electronic annotation

Genes annotated directly (2):
- pnc-1: enables, IDA PMID:19820182; IEA; IBA
- pnc-2: enables, IDA PMID:19820182; IEA; IBA

GO term: nicotinamidase activity
Catalysis of the reaction: nicotinamide + H2O = nicotinate + NH4+.
Identifier: GO:0008936
Parent terms: is a amidase activity
